# persistent hyaloid artery

Organism: Mus musculus
Source: Mouse Genome Informatics, Mammalian Phenotype annotations of single-gene genotypes

incomplete regression of the hyaloid artery, usually accompanied by persistence of the hyperplastic primary vitreous; small remnants of the artery may remain with free remnants sometimes seen as floating material (aka muscae volitantes); an anterior remnant of the hyaloid artery can be seen as Mittendorf's dot, a small pinpoint-like scar on the posterior surface of the lens; a posterior remnant may be seen where the artery left the optic disc, and is known as Bergmeister's papilla

Genes whose perturbation gives this phenotype (4):
- Mcph1 (microcephaly, primary autosomal recessive 1): Mcph1<tm1a(EUCOMM)Wtsi>/Mcph1<tm1a(EUCOMM)Wtsi> PMID:24652767
- Socs7 (suppressor of cytokine signaling 7): Socs7<tm1a(EUCOMM)Wtsi>/Socs7<tm1a(EUCOMM)Wtsi> PMID:24652767
- Ahr (aryl-hydrocarbon receptor): Ahr<tm1Bra>/Ahr<tm1Bra> PMID:10973493
- Cryba1 (crystallin, beta A1): Cryba1<tm1a(EUCOMM)Hmgu>/Cryba1<tm1a(EUCOMM)Hmgu> PMID:26863613

Further genes annotated to more specific terms (1):
Sema3e

Identifier: MP:0012538
Synonyms: hyaloid artery remnant; persistence of hyaloid artery; persistent arteria hyaloidea
Parent terms: is a abnormal hyaloid artery morphology
Child terms with annotated genes: Bergmeister's papilla (1)
